Organism: Drosophila melanogaster
Source: Gene Ontology annotations
Aspect: molecular function
Evidence codes: IEA electronic annotation; ISS sequence or structural similarity

Genes annotated directly (1):
- aft (adrift): enables, IEA; ISS

GO term: methyltransferase cap2 activity
Catalysis of the reaction: a 5'-end (N(7)-methyl 5'-triphosphoguanosine)-(2'-O-methyl-ribonucleoside)-(ribonucleotide) in mRNA or snRNA + S-adenosyl-L-methionine = a 5'-end (N(7)-methyl 5'-triphosphoguanosine)-(2'-O-methyl-ribonucleoside)-(2'-O-methyl-ribonucleotide) in mRNA or snRNA + S-adenosyl-L-homocysteine + H+. This activity catalyzes the methylation of the ribose on the second transcribed nucleotide of mRNAs and snRNAs.
Identifier: GO:0120550
Synonyms: cap2-MTase activity
Parent terms: is a O-methyltransferase activity; is a RNA methyltransferase activity
